Organism: Caenorhabditis elegans
Source: WormEnrichr library GO Biological Process 2018
Set type: genes annotated to a Gene Ontology biological process

Genes (9):
cdc-14 cki-1 cul-1 cye-1 gei-17 lin-35 polh-1 rcq-5 smk-1

Gene list: negative regulation of mitotic cell cycle (GO:0045930)
